Organism: Homo sapiens
Source: ChEA3, ARCHS4 co-expression library
Content: the 300 genes whose expression follows the factor's most closely across public RNA-seq samples

Co-expressed genes (300):
LYPD3, TRIM29, CERS3, PKP1, TGM1, CALML5, GRHL3, SBSN, DMKN, CDSN, WFDC5, PERP, IVL, KRTDAP, SLURP1, SPINK5, NCCRP1, LY6G6C, LCE2B, DSC3, LORICRIN, PPL, DSG3, USP9YP5, LY6D,
IFFO2, CSTA, GJB2, ASPRV1, SERPINB13, KRT1, SPRR1A, LGALS7B, KRT10, LCE1C, PGLYRP3, SPRR2E, DSP, EVPL, ALOX12B, SERPINA12, A2ML1, SCEL, LGALS7, SPRR1B, KRT6A, KRT6C, KRT16, CWH43, RHCG,
SPRR2A, KPRP, CNFN, TP63, KRT77, KLK13, PSAPL1, SPRR2D, PKP3, ABCA12, DSG1, JUP, KLK7, KRT14, KRT78, AQP3, TMPRSS11D, PGLYRP4, CLCA2, SDR9C7, TGM3, LCE6A, IL36RN, CAPNS2, KRT6B,
NECTIN1, LCE2C, SPRR2G, ALDH3B2, PLA2G4E, SULT2B1, LCE2D, CASP14, POF1B, DSC1, ENDOU, GJB3, KRT13, KLF5, GJB5, CALML3, DUOXA1, SPRR2B, PLA2G4F, DSC2, FOXN1, HR, LCE5A, EPS8L1, KRT2,
NECTIN4, CYP4F22, SERPINB5, KLK8, KRT4, RAPGEFL1, TMPRSS11E, CRYBG2, KLK10, GBP6, CRNN, SERPINB12, SFN, EPHX3, GJB6, RAB25, LCE1E, LCE3D, GRHL1, LCE1A, LCE1D, FLG2, SPRR4, FAM25A, IL20RB,
S100A7A, TMPRSS11A, ADGRF4, OVOL1, GLTP, S100A7, IRF6, ANXA8L1, AHNAK2, BNIPL, CST6, CYSRT1, DUOX1, PNLIPRP3, MTCO1P3, CRCT1, SLC39A2, KRT79, MTND2P29, FLG, KRT17, KRT5, TMPRSS11B, SACK1B, ALOXE3,
LCE3E, GJB4, PROM2, CTNNBIP1, LCE2A, ALS2CL, CARD18, AWAT2, CDC42BPG, ZBTB7C, TMEM79, BPIFC, EPPK1, VSIG10L, COL17A1, SPRR3, MUC21, EHF, FGFBP1, PPP1R13L, LIPM, KLK11, ALOX15B, ARHGEF37, VSIG8,
DGAT2L6, RARG, MUC15, SACK1G, WFDC12, AWAT1, TMPRSS13, ELOVL3, CAPN14, PAX9, SACK1C, ANXA8, RNF39, GSDMC, EPN3, GPR87, SPRR2F, GRHL2, ESRP2, AADACL2, SPINK7, KLK5, EMP1, LIPK, SH3RF2,
LCE1B, MTND4LP1, FABP5P7, MTCO1P18, MTCO1P23, FAT2, SEMA3F, CASZ1, DTNB, DLX3, TENT5B, S100A14, MPZL2, HEPHL1, BICDL2, CRYBG1, ESRP1, KRT80, KCNK7, PLA2G4D, KRT23, AADACL3, SACK1H, LCE1F, RDH12,
CLTB, MTCYBP4, KRT16P6, PM20D1, ARHGEF5, PTK6, NIPAL4, SPINT1, SCNN1B, FXYD3, GSDMA, KLK12, NHSL3, TINCR, SDC1, ITPKC, XKRX, RNASE7, RNF225, BARX2, CDH3, FGFR3, FAM25C, CNOT12, SPNS2,
TNS4, TFAP2C, NDRG1, MTND1P15, KRT15, ZNF185, MTND4P13, MTND2P9, S100A16, RIPK4, TCHH, PADI1, FAM25G, IGFL1, SP6, MPP7, EPS8L2, ATP12A, HS3ST6, KCTD11, KRT31, SERPINB4, CSTB, PLA2G2F, PITX1,
SEC14L6, PI3, TGM5, LCE3A, LCE3C, MICALL1, LYPD5, SERPINB7, ARHGEF34P, KRT74, CELSR1, TTC9, ELOVL4, KRT9, HES2, ECM1, KRT27, MAL, MTATP6P3, LAD1, PLEKHN1, CTNND1, BNC1, MTCO1P45, NLRP10

Transcription factor: ZNF750 (zinc finger protein 750)
